Gene list: pancreatic alpha cell
Species: Homo sapiens
Database: Harmonizome dataset TISSUES Text-mining Tissue Protein Expression Evidence Scores
Description: One of the cells in the periphery of the pancreatic islets that secrete somatostatin (alpha1 cells) and glucagon (alpha2 cells). (BRENDA Tissue and Enzyme Source Ontology, BTO_0000990)
Set type: tissue
Association: protein-tissue associations from automated text-mining of biomedical literature
Measurement: association by text-mining

Genes (169):
GCG, INS, SST, PPY, PAX4, GCGR, IAPP, GIP, NEUROG3, SLC2A2, DPP4, PAX6, GLP1R, PCSK2, POU3F4, PDX1, NKX2-2, PCSK1, MAFA, MAF, ARX, CDX2, MAFB, RAD52, GCK,
ABCC8, KCNJ11, MRPS31, SLC39A14, NEUROD1, DMBT1, KCNG2, HMX1, NKX6-1, FAM3B, ISL1, SYTL4, CLSTN3, CPE, PDZD2, CHGA, SCG5, GHRL, BRSK1, STC1, METTL3, NKX6-2, HMGN3, INSR, SSTR2,
GCN1, TAGAP, FOXA2, GLP2R, GPR119, SPO11, BTC, FOXM1, SLC30A8, SLC30A4, PYY, ELSPBP1, TIPRL, HOXA6, SYTL2, MFNG, GAN, HNF1A, CLSTN1, GRM8, IRS2, GAST, TCF7L2, CHGB, DGKB,
TLE2, SLC17A6, WFS1, NRG4, PC, ALG10, KRT19, STX1A, AIMP1, GPM6A, PASK, MNX1, HOXC10, GJD2, FFAR1, IL2RA, NRDC, CGB7, CACNA1D, MGLL, CGB5, DAGLA, CGB3, CST1, CGB8,
SOX4, PCSK1N, PTF1A, HNF4A, IRS1, GPER1, SYT3, MANBA, INSM2, STK39, SUCLG2, LEP, PCSK7, ACP4, HOXC9, DNPEP, ALOX12, KCNJ3, GLB1, PFKP, TLE3, SLC32A1, IRX2, DNAH8, SYP,
RAB40AL, ACACA, TCF7, CDKAL1, SLC17A7, SV2B, GSX1, SLC30A5, CDX4, SEPTIN5, PFKL, IRX1, OXR1, DEAF1, KCNG1, DNPH1, JMJD6, KCNB2, GRM4, IFNL2, MSH4, STC2, SPRY4, MAP3K1, SLC12A7,
KRT20, GAD2, SYT7, TLE4, CDC7, KCNC2, FTO, P2RX7, HAP1, HOXB6, UNC13A, GNAZ, RAPGEF4, NNAT, NIT1, PBX1, SI, PRKDC, STAT6
